Organism: Caenorhabditis elegans
Source: WormEnrichr library GO Biological Process AutoRIF Predicted zscore
Set type: genes predicted for the term from their co-expression with genes already linked to it

Genes (200):
pqe-1, dcr-1, mes-4, brf-1, htz-1, gon-4, C50F2.2, knl-2, pqn-59, sup-17, fcd-2, atz-1, F13C5.2, wrm-1, taf-1, icp-1, lsd-1, ctf-4, rig-4, sin-3, ceh-86, lin-54, Y42H9AR.4, apc-17, cdt-1,
attf-2, dscc-1, dpy-27, epc-1, smrd-1, baz-2, bet-2, ndc-80, chdp-1, clsp-1, cec-8, tam-1, csb-1, swsn-3, gid-1, brc-1, lin-65, ctr-9, sdc-1, efl-1, hel-1, swsn-4, him-1, nrd-1, C35E7.5,
evl-14, C52B9.8, cyk-4, ani-1, zen-4, pqn-80, bmk-1, K04G7.1, W05H9.2, adr-1, swsn-1, asd-1, thoc-2, cdc-5L, tim-1, lin-13, Y49A10A.2, rha-1, lsy-22, ztf-18, mcm-7, his-72, ced-4, dcap-2, klp-19,
npp-8, cyd-1, jhdm-1, ulp-2, pcmd-1, T23C6.4, lin-35, scc-3, nfyb-1, ztf-8, unc-61, tag-65, top-2, citk-2, hmr-1, F33E2.5, mel-28, hcp-1, let-526, sftb-1, pbrm-1, dpy-21, citk-1, mix-1, chd-3,
sys-1, lsy-12, cdl-1, set-21, scc-1, F54D5.5, tres-1, bath-9, dnc-1, top-1, bltp-2, wnk-1, smc-3, dpy-28, F44F1.6, rif-1.1, rbr-2, nyn-2, npp-21, cnt-2, inx-2, C06A5.3, fbxc-51, nucl-1, pola-1,
mcd-1, pole-1, F59E12.9, spat-3, atm-1, ced-9, dpy-26, cht-1, swsn-9, orc-4, stip-1, hmg-1.1, nova-1, snrp-200, cdc-14, inx-3, ced-5, T26C12.3, dog-1, kle-2, usp-48, C55A6.10, EEED8.15, mbk-2, cbp-1,
F53H1.4, rad-54.L2, ceh-38, E02D9.1, cdc-25.2, prp-8, mrg-1, bet-1, xnp-1, spdl-1, hcp-6, pig-1, let-418, gei-6, rsa-2, rfc-3, jmjd-1.2, ekl-4, emb-5, let-502, cya-1, chd-1, xpo-1, swsn-6, hasp-1,
chd-7, wapl-1, isw-1, Y4C6B.1, ZK1053.4, hmp-1, spr-5, pqn-21, swsn-7, trr-1, phf-10, Y34D9A.3, gfl-1, ubr-5, jmjd-2, sex-1, smc-4, cdh-4, C50B6.3, capg-1, unc-71, unc-59, F12F6.1, ccep-97, hrpa-1

Set: protein complex subunit organization (GO:0071822)
